# Cancer Stem-Like cell:Endometrium

Organism: Homo sapiens
Source: Enrichr library CellMarker Augmented 2021
Set type: marker genes of a cell type
Resource: http://biocc.hrbmu.edu.cn/CellMarker/

Genes (100):
- ADAM28 (ADAM metallopeptidase domain 28)
- ADGRG5 (adhesion G protein-coupled receptor G5)
- AIF1 (allograft inflammatory factor 1)
- ALOX5 (arachidonate 5-lipoxygenase)
- AOAH (acyloxyacyl hydrolase)
- ARHGAP9 (Rho GTPase activating protein 9)
- ATP8A1 (ATPase phospholipid transporting 8A1)
- BEND5 (BEN domain containing 5)
- BIN2 (bridging integrator 2)
- BTG2 (BTG anti-proliferation factor 2)
- CCDC88C (coiled-coil and HOOK domain protein 88C)
- CD2 (CD2 molecule)
- CD247 (CD247 molecule)
- CD300A (CD300a molecule)
- CD3E (CD3 epsilon subunit of T-cell receptor complex)
- CD48 (CD48 molecule)
- CD53 (CD53 molecule)
- CD69 (CD69 molecule)
- CD74 (CD74 molecule)
- CD8B (CD8 subunit beta)
- CHN2 (chimerin 2)
- CXCR4 (C-X-C motif chemokine receptor 4)
- CYTIP (cytohesin 1 interacting protein)
- DENND1C (DENN domain containing 1C)
- DTHD1 (death domain containing 1)
- ELMO1 (engulfment and cell motility 1)
- FGD3 (FYVE, RhoGEF and PH domain containing 3)
- FOXJ1 (forkhead box J1)
- GIMAP4 (GTPase, IMAP family member 4)
- GIMAP7 (GTPase, IMAP family member 7)
- GPA33 (glycoprotein A33)
- GPRIN3 (GPRIN family member 3)
- GZMA (granzyme A)
- HLA-DMB (major histocompatibility complex, class II, DM beta)
- HLA-DOA (major histocompatibility complex, class II, DO alpha)
- HLA-DPA1 (major histocompatibility complex, class II, DP alpha 1)
- HLA-DPB1 (major histocompatibility complex, class II, DP beta 1)
- HLA-DQB1 (major histocompatibility complex, class II, DQ beta 1)
- HLA-DRA (major histocompatibility complex, class II, DR alpha)
- HLA-DRB1 (major histocompatibility complex, class II, DR beta 1)
- HLA-DRB3 (major histocompatibility complex, class II, DR beta 3)
- IGHA1 (immunoglobulin heavy constant alpha 1)
- IGHM (immunoglobulin heavy constant mu)
- IGKC (immunoglobulin kappa constant)
- IGLC2 (immunoglobulin lambda constant 2)
- IGLC3 (immunoglobulin lambda constant 3 (Kern-Oz+ marker))
- IKZF1 (IKAROS family zinc finger 1)
- IL10RA (interleukin 10 receptor subunit alpha)
- IL2RG (interleukin 2 receptor subunit gamma)
- INPP5D (inositol polyphosphate-5-phosphatase D)
- IQGAP2 (IQ motif containing GTPase activating protein 2)
- IRF8 (interferon regulatory factor 8)
- ITGAL (integrin subunit alpha L)
- ITM2A (integral membrane protein 2A)
- JAML (junction adhesion molecule like)
- KCNA3 (potassium voltage-gated channel subfamily A member 3)
- KCNQ1 (potassium voltage-gated channel subfamily Q member 1)
- KIF21B (kinesin family member 21B)
- KLRB1 (killer cell lectin like receptor B1)
- LCK (LCK proto-oncogene, Src family tyrosine kinase)
- LCP2 (lymphocyte cytosolic protein 2)
- LDLRAD4 (low density lipoprotein receptor class A domain containing 4)
- LY75 (lymphocyte antigen 75)
- LYZ (lysozyme)
- MFNG (MFNG O-fucosylpeptide 3-beta-N-acetylglucosaminyltransferase)
- MGAT4A (alpha-1,3-mannosyl-glycoprotein 4-beta-N-acetylglucosaminyltransferase A)
- MMRN1 (multimerin 1)
- MPEG1 (macrophage expressed 1)
- PARVG (parvin gamma)
- PDE6B (phosphodiesterase 6B)
- PELI1 (pellino E3 ubiquitin protein ligase 1)
- PIK3R5 (phosphoinositide-3-kinase regulatory subunit 5)
- PIP5K1B (phosphatidylinositol-4-phosphate 5-kinase type 1 beta)
- PLCB2 (phospholipase C beta 2)
- PLEK (pleckstrin)
- PPP1R16B (protein phosphatase 1 regulatory subunit 16B)
- PRKCB (protein kinase C beta)
- PROM1 (prominin 1)
- PTPRC (protein tyrosine phosphatase receptor type C)
- RASAL3 (RAS protein activator like 3)
- RASGEF1B (RasGEF domain family member 1B)
- RASSF2 (Ras association domain family member 2)
- RGS1 (regulator of G protein signaling 1)
- RNASE6 (ribonuclease A family member 6)
- SAMSN1 (SAM domain, SH3 domain and nuclear localization signals 1)
- SASH3 (SAM and SH3 domain containing 3)
- SATB1 (SATB homeobox 1)
- SEMA4D (semaphorin 4D)
- SH2D3C (SH2 domain containing 3C)
- SLA (Src like adaptor)
- SORL1 (sortilin related receptor 1)
- SPOCK2 (SPARC (osteonectin), cwcv and kazal like domains proteoglycan 2)
- ST6GAL1 (ST6 beta-galactoside alpha-2,6-sialyltransferase 1)
- TAGAP (T cell activation RhoGTPase activating protein)
- TRBC2 (T cell receptor beta constant 2)
- TYROBP (transmembrane immune signaling adaptor TYROBP)
- UBXN10 (UBX domain protein 10)
- VAV3 (vav guanine nucleotide exchange factor 3)
- ZAP70 (zeta chain of T cell receptor associated protein kinase 70)
- ZMAT1 (zinc finger matrin-type 1)
